Relations of Homo sapiens SV2A in curated interaction databases, through Pathway Commons

SV2A interacts with ACTA2 (BioGRID) [PMID 33961781]; ADCK1 (BioGRID) [PMID 33961781]; ADRB2 (BioGRID) [PMID 23798571]; AP2M1 (IntAct/BioGRID) [PMID 26186194, 28514442, 33961781]; APBB1 (IntAct) [PMID 24284412]; ATG9A (BioGRID) [PMID 34369648]; ATXN1 (IntAct/BioGRID) [PMID 23275563]; B3GAT1 (BioGRID) [PMID 34079125]; B4GALT7 (BioGRID) [PMID 33961781]; BRD1 (BioGRID) [PMID 31753913]; C17orf75 (BioGRID) [PMID 33961781]; CCNF (BioGRID) [PMID 36114006]; CHEK2 (BioGRID) [PMID 33961781]; CLEC2D (IntAct/BioGRID) [PMID 28514442]; DNAJC5 (BioGRID) [PMID 29997244]; ELOVL4 (BioGRID) [PMID 33961781]; ELOVL5 (BioGRID) [PMID 34079125]; ETS1 (IntAct) [PMID 20195357]; EXTL3 (BioGRID) [PMID 33961781]; FADS1 (BioGRID) [PMID 33961781]; FAM91A1 (BioGRID) [PMID 33961781]; FYN (IntAct) [PMID 31413325]; GFPT2 (BioGRID) [PMID 33961781]; GK (BioGRID) [PMID 33961781]; GNL3L (BioGRID) [PMID 33961781].
SV2A interacts with HELLS (BioGRID) [PMID 33961781]; HSD17B7 (BioGRID) [PMID 33961781]; ILVBL (BioGRID) [PMID 33961781]; JPH1 (BioGRID) [PMID 33961781]; KCTD10 (BioGRID) [PMID 31280863]; LAMA5 (HPRD) [PMID 10617638]; LAMTOR1 (BioGRID) [PMID 34079125]; LGALS8 (IntAct/BioGRID) [PMID 26186194, 28514442, 33961781]; LTB4R2 (IntAct/BioGRID) [PMID 28298427]; MAPT (IntAct) [PMID 35063084]; MCU (BioGRID) [PMID 33961781]; MICU1 (BioGRID) [PMID 33961781]; MICU2 (BioGRID) [PMID 33961781]; MTFP1 (BioGRID) [PMID 33961781]; MTX3 (BioGRID) [PMID 33961781]; NDUFB3 (BioGRID) [PMID 33961781]; NOCT (BioGRID) [PMID 33961781]; NR2F2 (BioGRID) [PMID 33961781]; NTRK1 (BioGRID) [PMID 25921289]; ORMDL3 (BioGRID) [PMID 33961781]; PXMP2 (BioGRID) [PMID 33961781]; RAB11A (BioGRID) [PMID 34079125]; RAB3B (BioGRID) [PMID 33961781]; RAB4A (BioGRID) [PMID 34079125]; RAB5A (BioGRID) [PMID 34079125].
SV2A interacts with RAB7A (BioGRID) [PMID 34432599]; RAB9A (BioGRID) [PMID 34079125]; RIPK4 (BioGRID) [PMID 33961781]; RNASEL (BioGRID) [PMID 33961781]; RNF4 (BioGRID) [PMID 29180619]; RPN1 (BioGRID) [PMID 34079125]; SELENOT (BioGRID) [PMID 33961781]; SLC25A14 (BioGRID) [PMID 33961781]; SLC25A17 (BioGRID) [PMID 33961781]; SLC25A30 (BioGRID) [PMID 33961781]; SLC25A46 (BioGRID) [PMID 33961781]; SPG7 (BioGRID) [PMID 33961781]; STK39 (BioGRID) [PMID 33961781]; STX7 (BioGRID) [PMID 34079125]; TP53 (BioGRID) [PMID 32807901]; TRIM66 (BioGRID) [PMID 31753913]; TRIM67 (BioGRID) [PMID 36215168]; TUBB8 (BioGRID) [PMID 33961781]; UPK2 (BioGRID) [PMID 33961781]; WDR11 (BioGRID) [PMID 33961781].